Organism: Homo sapiens
Source: TransmiR v3, literature

Repressed microRNAs (2):
- hsa-mir-33a: PMID 27905947
- hsa-mir-33b: PMID 27905947

Transcription factor: FGF21 (fibroblast growth factor 21)
